microRNA set: negative regulation of cellular protein metabolic process
Species: Homo sapiens
Database: miEAA, miRPathDB GO Biological process mature

microRNAs (117):
- hsa-miR-93-5p
- hsa-miR-125a-5p
- hsa-miR-29a-3p
- hsa-miR-6716-3p
- hsa-miR-200c-3p
- hsa-miR-200b-3p
- hsa-miR-449a
- hsa-miR-95-5p
- hsa-let-7b-5p
- hsa-miR-138-5p
- hsa-miR-103a-3p
- hsa-miR-5011-5p
- hsa-miR-224-5p
- hsa-miR-1233-5p
- hsa-miR-744-5p
- hsa-miR-223-3p
- hsa-miR-4278
- hsa-miR-4791
- hsa-miR-140-5p
- hsa-miR-203a-3p
- hsa-miR-92b-3p
- hsa-miR-184
- hsa-miR-185-5p
- hsa-miR-6756-5p
- hsa-miR-181a-5p
- hsa-miR-99a-5p
- hsa-miR-424-5p
- hsa-miR-25-3p
- hsa-miR-130b-3p
- hsa-miR-221-3p
- hsa-miR-101-3p
- hsa-miR-5003-5p
- hsa-miR-4700-5p
- hsa-miR-548m
- hsa-miR-21-5p
- hsa-miR-34a-3p
- hsa-miR-199a-5p
- hsa-miR-1321
- hsa-miR-33b-5p
- hsa-miR-590-5p
- hsa-miR-329-5p
- hsa-miR-4716-3p
- hsa-miR-541-5p
- hsa-miR-218-5p
- hsa-miR-32-5p
- hsa-miR-181b-5p
- hsa-miR-625-3p
- hsa-let-7c-3p
- hsa-miR-126-3p
- hsa-miR-6805-5p
- hsa-miR-6870-5p
- hsa-miR-206
- hsa-miR-92a-2-5p
- hsa-miR-615-3p
- hsa-miR-6766-5p
- hsa-miR-222-3p
- hsa-miR-15b-5p
- hsa-miR-6794-5p
- hsa-miR-92a-3p
- hsa-miR-1-3p
- hsa-miR-582-5p
- hsa-miR-16-5p
- hsa-miR-196b-5p
- hsa-miR-182-5p
- hsa-miR-26a-5p
- hsa-miR-486-3p
- hsa-miR-6732-5p
- hsa-miR-518c-3p
- hsa-miR-1908-5p
- hsa-miR-34c-3p
- hsa-miR-144-3p
- hsa-miR-429
- hsa-miR-3191-5p
- hsa-miR-4739
- hsa-miR-130a-3p
- hsa-miR-497-5p
- hsa-miR-3175
- hsa-miR-503-5p
- hsa-miR-4720-3p
- hsa-miR-625-5p
- hsa-miR-152-3p
- hsa-miR-145-5p
- hsa-miR-214-3p
- hsa-miR-7111-5p
- hsa-miR-451a
- hsa-miR-31-5p
- hsa-miR-3201
- hsa-miR-155-5p
- hsa-miR-148a-3p
- hsa-miR-505-5p
- hsa-miR-194-5p
- hsa-miR-4723-5p
- hsa-miR-663a
- hsa-miR-3658
- hsa-miR-96-5p
- hsa-miR-4756-5p
- hsa-miR-410-3p
- hsa-miR-132-3p
- hsa-miR-3678-3p
- hsa-miR-183-5p
- hsa-miR-22-3p
- hsa-miR-6838-5p
- hsa-miR-3616-3p
- hsa-miR-181c-5p
- hsa-miR-583
- hsa-miR-195-5p
- hsa-miR-15a-5p
- hsa-miR-27a-3p
- hsa-miR-8089
- hsa-miR-125b-5p
- hsa-miR-1471
- hsa-miR-107
- hsa-miR-17-5p
- hsa-miR-29b-3p
- hsa-miR-34c-5p
- hsa-miR-34a-5p
- hsa-miR-30d-5p
